# VEGF-activated neuropilin signaling pathway

Organism: Mus musculus
Source: Gene Ontology annotations
Aspect: biological process
Evidence codes: IDA direct assay; IEA electronic annotation; IMP mutant phenotype; ISO sequence orthology

The series of molecular signals initiated by vascular endothelial growth factor (VEGF) binding to a neuropilin protein on the surface of a target cell, and ending with the regulation of a downstream cellular process, e.g. transcription.

Genes annotated directly (2):
- Nrp1 (neuropilin 1): involved in, IMP (occurs in retinal ganglion cell; part of retinal ganglion cell axon guidance) PMID:21658587; IMP (occurs in neuroendocrine cell; part of negative regulation of extrinsic apoptotic signaling pathway) PMID:21828096; IMP (occurs in endothelial cell of artery; part of vascular endothelial growth factor signaling pathway; occurs in heart; part of vascular endothelial growth factor signaling pathway) PMID:23639442; IEA; 1 more
- Vegfa (vascular endothelial growth factor A): involved in, IMP (occurs in retinal ganglion cell; part of retinal ganglion cell axon guidance) PMID:21658587; IDA (occurs in neuroendocrine cell; part of negative regulation of extrinsic apoptotic signaling pathway) PMID:21828096; ISO

Identifier: GO:0038190
Synonyms: vascular endothelial growth factor-activated neuropilin signaling pathway; VEGF-Npn-1 signaling
Parent terms: is a vascular endothelial growth factor signaling pathway; is a neuropilin signaling pathway
